Set: vesicle fusion (GO:0006906)
Species: Caenorhabditis elegans
Database: WormEnrichr library GO Biological Process GeneRIF Predicted zscore
Set type: genes predicted for the term from their co-expression with genes already linked to it

Genes (200):
ZC581.9, lec-3, F54C9.7, max-1, kvs-3, trk-1, unc-104, dmsr-8, nssp-70, daf-5, ubc-17, F54G2.1, unc-16, slo-1, rhgf-1, mapk-15, K05F1.6, unc-77, Y47A7.2, lad-2, egl-2, madd-4, T28D6.4, gar-1, arcp-1,
unc-53, unc-18, rbf-1, pghm-1, acy-2, Y64G10A.7, fmil-1, nep-11, plx-2, tom-1, glb-24, trp-2, egl-10, gpcp-1, cfi-1, lgc-56, nrsn-1, bug-1, nrx-1, C29H12.6, olrn-1, unc-9, egl-19, T04C9.1, gbb-2,
unc-41, B0198.3, gfrl-1, unc-10, cah-6, tag-180, rab-3, ptp-3, egl-21, twk-39, F32B5.7, lge-1, mgl-3, mgl-2, zfh-2, cmk-1, kin-2, unc-103, pkc-1, twk-17, sad-1, unc-7, cest-19, ZK287.1, frm-8,
gar-2, lev-10, H11E01.3, T12A7.2, tyra-3, tpa-1, bam-2, dop-1, lim-9, lgc-39, unc-58, ncx-4, daf-37, unc-1, syg-1, dyn-1, lfi-1, klp-4, cha-1, kin-1, marc-5, aat-5, F19C6.3, dop-2, rgs-6,
pde-4, glb-25, mig-39, ckr-2, ccb-1, sul-2, cab-1, F21D12.3, pdfr-1, sipa-1, W05H12.1, clip-1, amt-3, cccp-1, cpna-5, lin-14, npr-2, M03C11.1, hda-4, gbb-1, jph-1, pde-1, ZK265.7, F54E4.3, dgk-5,
tax-6, seb-3, jnk-1, sue-1, C03H5.6, unc-2, unc-73, cal-4, jip-1, mfsd-6, npr-7, gpa-7, H01G02.3, dgk-3, slo-2, dlk-1, cla-1, mca-3, flp-1, unc-36, clh-2, dgk-1, T28D6.5, ptl-1, F28E10.1,
unc-14, grk-2, F10E7.9, frm-3, unc-64, rimb-1, kcc-2, pll-1, nep-26, egl-8, qui-1, nlp-8, syd-1, aex-3, nca-2, dop-5, unc-79, glc-3, unc-80, unc-43, ctbp-1, tba-5, Y54G2A.26, mec-1, pitp-1,
VM106R.1, H10E21.5, hif-1, pde-3, DH11.5, ilcr-1, plc-1, camt-1, twk-2, inx-1, abts-3, mpz-1, kcnl-1, rpy-1, nep-21, unc-13, C26D10.6, ida-1, tbc-16, eat-4, cdka-1, prhg-1, K09E9.4, tbc-8, zag-1
